Skin_Dry10_269genes
Homo sapiens, GeneSigDB

Table S3. Probeset centric RMA normalized Affymetrix expression data is shown for the 180 prioritized genes across the mixed-tumor and melanoma cell panels.

Tissue: Skin
Study organism: Human
Platform: affy_U133Plus2
Source paper: PMID 20215513, TableS31

Genes (181):
FBN2, DKK1, NLRP2, GAMT, PEA15, MAP2K3, HDDC2, DNMBP, AGR2, ANXA4, ABCF1, LGALS3, MAPK13, LYZ, DAAM1, LONRF1, ETV5, GPX2, CRYL1, PROS1, COL5A1, LOX, DUSP6, SERPINB1, COPG2,
DENND5A, BACE2, PIM1, ABCB1, G0S2, NRP1, ABHD2, DUSP4, BNIP3, EZR, BEX1, TSC22D2, INA, SPRY2, IL6, ZNFX1, DUSP5, MYLK, SNTB1, LZTS1, NCK1, COX19, SPRY4, BTN2A1, CFTR,
TRIB2, CD274, LGALS3BP, CDK5R1, PHF13, TRIM2, CSNK1D, SLCO4A1, TRIM8, IRAK2, CBX1, SLC38A5, CDKN2C, RAB21, MIR1182, DSTYK, IL1B, FGFR1, ARPC1B, GPNMB, CXCL2, ARHGAP29, ARHGAP12, LTBP1, ZNF106,
IL6R, MTNAP1, VRK3, TYR, SETDB2, FOXA2, MAPK8, MAP2K1, TFF3, KANK1, EDNRB, FXYD5, MUC13, ERBB3, MBNL3, MIPEP, MAP3K14, ZMYM4, INPP1, LONRF3, ZNF606, TFE3, ARHGEF1, HSPA13, HLTF,
ERP44, SLIT2, FZD2, TMEM87A, CEBPG, ETV4, PPP1R1B, TOX3, CUL4B, LGALS4, GCNT3, GDF15, PKIG, PHLDA1, S100A6, FUT3, AMOTL2, CITED2, SP100, TUBB6, SLC7A1, FOSL2, KIF1B, TRIO, SOX9,
PARP12, RASSF3, CSK, BIN3, GALNT11, CRIM1, STAT6, DERA, TRAM2, BASP1, ETFA, ITPR3, MAP7D1, ZRANB1, GREM1, ABCG2, VEGFA, TRIB1, TCF4, MAP3K2, SLC7A8, PLAUR, SERPINE1, AC092143.2, STXBP1,
VPS36, SLC10A3, CEACAM5, STAC, RDX, TUBA1A, LONP2, ZNF639, PLPP2, CLU, EPS8L3, HMCN1, LFNG, ELF1, NHSL1, BEX5, KCNAB2, CCN1, LEF1, MTR, KLK11, KCNMA1, GPR176, ANKRD22, COL12A1,
RRAGD, PHLDB2, HEG1, PIK3C2B, FHL1, LARP6
